GO0035024 negative regulation of rho protein signal transduction
Mus musculus, miEAA, miRWalk GO mature

microRNAs (9):
mmu-let-7b-5p mmu-miR-340-5p mmu-miR-7b-5p mmu-miR-190a-5p mmu-miR-9-5p mmu-miR-26a-5p mmu-miR-15a-5p mmu-miR-223-3p mmu-miR-181a-5p
